Gemcitabine
Homo sapiens, miEAA, SM2miR mature

microRNAs (51):
hsa-let-7a-5p, hsa-let-7b-5p, hsa-let-7c-5p, hsa-let-7d-5p, hsa-let-7f-5p, hsa-miR-1-3p, hsa-miR-10a-5p, hsa-miR-128-3p, hsa-miR-129-2-3p, hsa-miR-132-3p, hsa-miR-133a-3p, hsa-miR-139-5p, hsa-miR-149-5p, hsa-miR-154-5p, hsa-miR-155-5p, hsa-miR-16-5p, hsa-miR-181a-3p, hsa-miR-181a-5p, hsa-miR-181b-5p, hsa-miR-186-5p, hsa-miR-187-3p, hsa-miR-194-5p, hsa-miR-197-3p, hsa-miR-199a-3p, hsa-miR-202-3p,
hsa-miR-204-5p, hsa-miR-205-5p, hsa-miR-21-5p, hsa-miR-211-5p, hsa-miR-212-3p, hsa-miR-217-5p, hsa-miR-24-3p, hsa-miR-26a-5p, hsa-miR-27a-3p, hsa-miR-299-3p, hsa-miR-320a-3p, hsa-miR-323a-3p, hsa-miR-323a-5p, hsa-miR-326, hsa-miR-328-3p, hsa-miR-329-3p, hsa-miR-330-3p, hsa-miR-337-3p, hsa-miR-339-5p, hsa-miR-342-3p, hsa-miR-345-5p, hsa-miR-346, hsa-miR-372-3p, hsa-miR-373-5p, hsa-miR-409-5p,
hsa-miR-412-3p
